Organism: Mus musculus (genes given as human orthologs)
Source: Harmonizome dataset MPO Gene-Phenotype Associations
Set type: phenotype
Association: gene-phenotype associations from phenotyping studies of knockout mice
Measurement: association by various assays depending on phenotype

Genes (393):
A4GNT, ABI1, ABRA, ACVRL1, ADAM10, ADAMTS12, ADGRA2, ADM, AGER, AGTR2, AHR, AIP, ALDH1A2, AMOT, ANGPT1, ANGPT2, ANGPTL4, ANGPTL6, ANKRD17, ANXA1, ANXA2, APH1A, ARAP3, ARHGEF15, ARHGEF4,
ARID1A, ARID3B, ARNT, ATE1, ATF2, ATP7A, B4GALT1, BIRC6, BMP4, BMP5, BMPR2, BRAF, C1GALT1, CACNA1C, CAPN2, CAPNS1, CASP8, CCDC88A, CCL13, CCM2, CCM2L, CCN1, CCN2, CCNF, CD151,
CD44, CD47, CDH2, CDH5, CHD7, CHM, CHRD, CLIC4, CRB2, CREBBP, CRHR2, CRIPTO, CSK, CTBP2, CTSS, CUBN, CUL7, CXADR, CXCL12, CXCR3, CXCR4, DCBLD2, DDX17, DDX5, DICER1,
DISP1, DLC1, DLL4, DOCK1, DOT1L, DSTN, ECE1, ECSCR, EDN1, EDNRA, EFNB2, EGFL7, ELN, ELP1, ENG, ENPP2, EP300, EPAS1, EPHA2, EPHB4, EPO, EPOR, ERF, ERG, ESAM,
ETS2, ETV2, ETV6, F11R, F2, F2R, F3, FBLN5, FBXW7, FES, FGF2, FGF8, FGFRL1, FHOD3, FLI1, FLNA, FLNB, FLT1, FLT4, FLVCR1, FN1, FOLH1, FOSL1, FOXC1, FOXC2,
FOXF1, FOXH1, FOXO1, FURIN, FZD4, FZD5, G6PD, GATA1, GATA2, GATAD2A, GBX2, GIPC1, GLI3, GLMN, GNA13, GPC3, GPR4, GTF2IRD1, H2AX, HAND1, HAND2, HAS2, HDAC7, HHEX, HIF1A,
HIRA, HLA-DQB1, HOXA13, HPGD, HPRT1, HPSE, HSD17B12, HSD17B7, HSPG2, HUS1, ICAM1, IDH2, IFNGR1, IHH, IL11RA, IL12RB2, IL1A, IL1B, ILK, ISL1, ITGA5, ITGAV, ITGB3, ITGB4, ITGB8,
JAG1, KAT2A, KAT6A, KAT7, KDM8, KDR, KLF15, KLF5, KLF6, KRIT1, KRT1, LDB1, LEF1, LEFTY2, LEMD3, LEPR, LMO2, LTBP1, MAP2K1, MAP3K3, MAP3K7, MAPK14, MAPK7, MB, MECOM,
MED1, MED23, MED24, MEF2C, MEIS1, MFGE8, MGAT1, MIB1, MLST8, MMP13, MMP14, MMP2, MMP9, MPI, MRTFB, MYB, MYC, MYCN, MYH11, MYH9, MYL7, MYO18B, MYOCD, NCF1, NCOA6,
NCSTN, NGFR, NKX2-5, NOS2, NOS3, NOSTRIN, NOTCH1, NOTCH3, NPM1, NR2F2, NRARP, NRP1, NSDHL, NTF3, NUMB, OSR1, OTULIN, OVOL2, PAK4, PALB2, PAM, PARVA, PAX3, PAXIP1, PBX1,
PCSK5, PDCD10, PDGFRA, PDGFRB, PDPK1, PFKM, PGF, PIK3CA, PIP5K1C, PITX2, PKNOX1, PLAT, PLAUR, PLCG1, PLD1, PLEKHG5, PLG, PLPP3, PLXND1, PNPLA6, POFUT1, POFUT2, POGLUT1, PPP3R1, PRDM1,
PRDM6, PROS1, PRRX1, PSEN1, PTGER4, PTGS2, PTH, PTK2, PTK2B, PTPN11, PTPN12, PTPRB, PTPRJ, PXN, QKI, RAC2, RAD23B, RAF1, RAMP2, RAP1A, RAPGEF2, RASA3, RASIP1, RBPJ, RDH10,
RECK, REV3L, RHOB, RIPPLY3, RNF7, ROBO4, RORA, RPL38, RRAS, RUNX1, RUNX2, RXRA, S1PR1, S1PR2, SCX, SDC4, SEMA5A, SENP1, SERPINE1, SERPINF1, SETD2, SHARPIN, SHC1, SHH, SLC20A1,
SLC34A2, SLC8A1, SLCO2A1, SMAD2, SMAD5, SMAD7, SMARCA4, SMO, SOX4, SOX7, SPP1, SPTBN1, STARD13, STK11, STRAP, TAL1, TBC1D32, TBX1, TBX18, TBX2, TBX20, TBX3, TBX4, TBX6, TBXT,
TDG, TEK, TERC, TFAP2A, TFAP2B, TGFB1, TGFB2, TGFBR1, TGFBR2, TGFBR3, THBS1, THBS2, TIE1, TIMP3, TLL1, TLR2, TLR4, TMEM100, TMOD1, TMSB4X, TP53, TRA2B, TSC2, TTN, UBP1,
UBR4, UBR5, UNC5B, VASH1, VASH2, VAV3, VEGFA, VEZF1, VHL, VIM, WASF2, WDR83, WNK1, YAP1, ZFP36L1, ZFPM1, ZMIZ1, ZNF148

Gene list: abnormal vascular development
aberrant process of vascular formation (Mammalian Phenotype Ontology, MP_0000259)
Link: http://www.informatics.jax.org/searches/Phat.cgi?id=MP:0000259
